PACS2
Homo sapiens, miEAA, miRTarBase mature

microRNAs (50):
hsa-let-7e-5p hsa-miR-1-3p hsa-miR-1237-3p hsa-miR-1248 hsa-miR-1252-5p hsa-miR-125a-3p hsa-miR-1289 hsa-miR-133a-3p hsa-miR-146a-5p hsa-miR-146b-5p hsa-miR-149-5p hsa-miR-1827 hsa-miR-1915-3p hsa-miR-2114-5p hsa-miR-222-3p hsa-miR-24-3p hsa-miR-3064-5p hsa-miR-3173-3p hsa-miR-3929 hsa-miR-4281 hsa-miR-4284 hsa-miR-4292 hsa-miR-4308 hsa-miR-4310 hsa-miR-4478
hsa-miR-4649-3p hsa-miR-4722-5p hsa-miR-4726-3p hsa-miR-4768-3p hsa-miR-4794 hsa-miR-485-5p hsa-miR-6504-5p hsa-miR-664a-5p hsa-miR-665 hsa-miR-6746-5p hsa-miR-6764-5p hsa-miR-6771-5p hsa-miR-6791-5p hsa-miR-6808-5p hsa-miR-6815-3p hsa-miR-6840-3p hsa-miR-6868-3p hsa-miR-6884-5p hsa-miR-6891-5p hsa-miR-6893-5p hsa-miR-7153-5p hsa-miR-7157-5p hsa-miR-7160-5p hsa-miR-7977 hsa-miR-940
